Transcription factor: NR1H4 (nuclear receptor subfamily 1 group H member 4)
Species: Homo sapiens
Database: ChEA3, GTEx co-expression library
Content: the 300 genes whose expression follows the factor's most closely across GTEx samples

Co-expressed genes (300):
KHK, PLA2G12B, APOB, A1CF, NR1I2, PRAP1, CYP4F2, SEPHS2, TMEM82, DECR2, TMEM176A, TTC38, MOGAT2, MTTP, VTN, SMLR1, NAT2, CREB3L3, HNF4A, SERPINF2, ITIH1, CPS1, HNF1A, C8A, SLC28A1,
TMEM176B, TFR2, ABCG8, MST1, ASGR1, SLC27A2, APCS, HSD17B2, ABCC6, SLC2A2, EXOC3L4, MASP2, C8B, F9, C4BPB, C8G, CFHR2, SLC25A13, SCP2, GCKR, TM4SF5, PBLD, A1BG, CYP8B1, ANGPTL3,
PCK2, CPB2, F2, ALDH8A1, ASGR2, KNG1, APOC1, APOC3, CPN2, APOH, GBA3, XYLB, SERPINC1, ORM2, AMDHD1, TMEM220, HABP2, PROC, HPX, AGXT, HMGCL, SERPINA10, DNAJC22, CFI, CYP2D6,
F7, SAA4, MAT1A, APOA2, NAGS, PLG, TM4SF4, ABCC2, C5, PAH, SERPINA6, SLC17A2, HNF4A-AS1, CYP2C9, ASL, AMBP, FBP1, SLC13A5, OTC, PON1, ITIH4, ANG, FUOM, GLYCTK, CA5A,
PLGLA, ITIH2, ABCB4, ABCG5, HPD, F12, SLC27A5, CYP2E1, PON3, HAO1, C9, DPYS, MLXIPL, SLC46A3, ABCC6P1, CYP27A1, APOM, GOLT1A, GLTPD2, GCGR, SLC38A4, PIPOX, LINC02027, TTPA, SLC22A9,
HISLA, EHHADH, COLEC10, CYP2C18, SERPIND1, EPHX2, KLKB1, SLC23A1, HSD17B6, TDO2, F11, CYP4F11, APOC4, ANKS4B, ADH6, LINC02037, HRG, AGMO, GC, RDH16, HGD, ITIH3, SERPINA7, AHSG, ATF5,
TMEM220-AS1, C3P1, APOF, SLC25A47, ALDOB, CFHR4, APOC2, TM6SF2, SLC22A1, NR1I3, AFM, INHBC, THPO, IGSF23, ACSM2B, PTGR1, PLGLB2, ACY1, MBL2, APOA5, SULT1A2, AKR1C4, GLYATL1, LINC02428, ACOT12,
DMGDH, ACMSD, SLC26A1, SERPINA11, C2, QPRT, CFHR3, F13B, LIPC, UGT2B4, C3orf85, KMO, DEPDC7, RIPPLY1, SLCO1B1, SPRYD4, SLC22A7, ACSM2A, CFHR1, C4BPA, NPC1L1, ALB, APOA1, CYP4F3, KDM8,
LINC01558, BAAT, GRTP1, SHMT1, CFHR5, ORM1, HGFAC, HP, SLC30A10, MTARC2, GBP7, IGFALS, SULT2A1, SLC22A25, LINC01831, TMPRSS6, SLCO1B3, G6PC1, KLC4, ACAA1, SLC51A, TST, SLC37A4, GCHFR, SLC35D1,
CFB, ACSM5, SEC16B, LINC02362, LINC02499, LPA, LEAP2, PROX1, HAO2, CYP4A11, GYS2, ACADSB, LINC00574, RTP3, AGXT2, FAM99B, ACOX2, RIDA, AKR7L, ABCC6P2, DHODH, FMO3, UPB1, HAAO, UGT2B15,
FTCD, HSD11B1, FGB, CYP2C8, INHBE, BHMT2, LINC01018, RNF128, GRHPR, SLC17A9, PGLYRP2, FGG, ADH1A, RAB17, PROZ, PKLR, HPN, MPST, DBH-AS1, SARDH, SHFL, SPP2, RBP4, SLC10A1, FGL1,
TKFC, CYP2D7, AZGP1P1, TTC36, GRB14, CP, LPAL2, HULC, ENPP7, CLDN14, CYP4A22, STEAP3, NUGGC, MOGAT3, OAF, FGA, EVA1A, PCK1, NADK2, TAT, SLC17A4, FCN2, CYP4V2, CPN1, LBX2
